C2orf72 (Homo sapiens): relations recorded in curated interaction databases

C2orf72 interacts with CD81 (IntAct/BioGRID) [PMID 30024968, 32900848]; HNRNPH1 (BioGRID) [PMID 26760575]; KRAS (BioGRID) [PMID 30639242]; NRAS (BioGRID) [PMID 30639242]; SLC31A1 (BioGRID) [PMID 33961781]; ZRANB1 (BioGRID) [PMID 35944360].